# 15126339-Table1a

Organism: Homo sapiens
Source: Harmonizome dataset GeneSigDB Published Gene Signatures
Set type: PubMedID
Association: gene-PubMedID associations by PubMedID of publication reporting gene signature
Measurement: association by data aggregation

Genes (29):
- ATP1B1 (ATPase Na+/K+ transporting subunit beta 1)
- BACE2 (beta-secretase 2)
- CHKA (choline kinase alpha)
- CLDN4 (claudin 4)
- CST6 (cystatin E/M)
- CX3CL1 (C-X3-C motif chemokine ligand 1)
- ERBB3 (erb-b2 receptor tyrosine kinase 3)
- FSTL3 (follistatin like 3)
- GADD45B (growth arrest and DNA damage inducible beta)
- GTF3A (general transcription factor IIIA)
- IL32 (interleukin 32)
- KLK6 (kallikrein related peptidase 6)
- LCN2 (lipocalin 2)
- LGALS3 (galectin 3)
- MATN4 (matrilin 4)
- MELTF (melanotransferrin)
- MGLL (monoglyceride lipase)
- MUC1 (mucin 1, cell surface associated)
- NHERF1 (NHERF family PDZ scaffold protein 1)
- NPIPB3 (nuclear pore complex interacting protein family member B3)
- PIEZO1 (piezo type mechanosensitive ion channel component 1 (Er blood group))
- PLAAT4 (phospholipase A and acyltransferase 4)
- PLPP2 (phospholipid phosphatase 2)
- PRSS8 (serine protease 8)
- RARRES1 (retinoic acid receptor responder 1)
- SEMA3B (semaphorin 3B)
- SLC44A2 (solute carrier family 44 member 2 (CTL2 blood group))
- TNFAIP2 (TNF alpha induced protein 2)
- WFDC2 (WAP four-disulfide core domain 2)

Study: PMID:15126339
Link: http://genesigdb.org/genesigdb/signaturedetail.jsp?signatureId=15126339-Table1a
